Organism: Homo sapiens
Source: Gene Ontology annotations
Aspect: biological process
Evidence codes: IEA electronic annotation; ISS sequence or structural similarity

Genes annotated directly (4):
- CCBE1 (collagen and calcium binding EGF domains 1): involved in, ISS
- CHRD (chordin): involved in, IEA
- ENG (endoglin): involved in, IEA; ISS PMID:8194490
- PROX1 (prospero homeobox 1): involved in, ISS; IEA

Further genes annotated to more specific terms (3):
- NOTCH1 (notch receptor 1)
- TBX20 (T-box transcription factor 20)
- VEGFA (vascular endothelial growth factor A)

GO term: venous blood vessel morphogenesis
The process in which the anatomical structures of venous blood vessels are generated and organized. Veins are blood vessels that transport blood from the body and its organs to the heart.
Identifier: GO:0048845
Synonyms: venous morphogenesis
Parent terms: is a blood vessel morphogenesis; part of venous blood vessel development
Child terms with annotated genes: coronary vein morphogenesis (2); pulmonary vein morphogenesis (1)
